# JUN kinase binding (GO:0008432)

Organism: Caenorhabditis elegans
Source: WormEnrichr library GO Molecular Function GeneRIF Predicted zscore
Set type: genes predicted for the term from their co-expression with genes already linked to it

Genes (200):
abts-3, acy-1, acy-3, aex-3, afd-1, apa-2, atgp-1, attf-4, B0198.3, bam-2, bug-1, C02B10.3, C11E4.6, C34F6.10, camt-1, ccb-1, cdh-1, cfi-1, che-12, che-3, ckk-1, ckr-2, cla-1, clip-1, cpna-5,
ctbp-1, daf-19, daf-5, ddr-2, dep-1, dgk-1, DH11.5, dip-2, dnbp-1, dpy-21, dsh-1, dyc-1, dyn-1, dys-1, egl-10, egl-19, egl-2, egl-30, egl-44, egl-8, exc-7, F07C6.4, F10E7.9, F26F12.3, F28C1.3,
F28E10.1, F32B5.7, F33G12.6, F43B10.1, F54E4.3, F57A8.1, fln-2, fmil-1, frm-3, frm-7, gbb-1, gfrl-1, gid-2, gpb-1, gpcp-1, grk-1, H10E21.5, hda-4, hif-1, hlb-1, hlh-30, inx-1, jac-1, jip-1, jmjd-3.1,
jph-1, K05F1.6, K09F5.6, kin-29, klc-2, klp-4, kpc-1, ldb-1, let-526, lev-10, lin-14, lin-17, lin-2, lin-59, lrch-1, M02E1.1, M03C11.1, madd-2, magi-1, mapk-15, max-1, mig-38, mig-39, miz-1, mpz-1,
myrf-2, ncam-1, nep-11, nep-21, nep-26, nhl-3, nhr-1, nhr-3, nhr-88, nlg-1, nlr-1, nrx-1, nsy-1, olrn-1, pac-1, par-1, pde-4, pef-1, pes-4, pitp-1, plc-1, plx-2, pry-1, ptl-1, ptp-1,
ptp-3, qui-1, R04E5.8, rbc-1, rbf-1, rgs-6, rig-1, rig-3, rpm-1, rpy-1, sad-1, scd-1, sek-1, sem-4, shn-1, sipa-1, slo-1, sma-9, spc-1, spv-1, sup-12, sup-37, syd-1, syd-2, syg-1,
T13H5.1, T23F2.2, T28D6.4, tag-278, tax-6, toca-1, toe-4, tom-1, tpa-1, tub-2, twk-2, unc-1, unc-10, unc-103, unc-13, unc-14, unc-16, unc-18, unc-2, unc-33, unc-36, unc-41, unc-43, unc-44, unc-49,
unc-53, unc-68, unc-7, unc-70, unc-73, unc-79, unc-80, unc-82, unc-83, unc-9, vab-3, vhp-1, W03G11.4, W06H8.6, wdfy-3, Y39G10AR.11, Y43F8C.3, Y54G2A.26, Y64G10A.7, zag-1, ZC190.4, zfh-2, zfp-1, ZK287.1, zoo-1
